Organism: Homo sapiens
Source: miEAA, miRTarBase mature

microRNAs (1):
hsa-miR-186-5p

microRNA set: PCGF1
